tonsil squamous cell, palatine tonsil
Homo sapiens, Human Reference Atlas ASCT+B tables

Located in: tonsil epithelium
Organ: palatine tonsil

Protein markers (1):
THY1
